# icosanoid transmembrane transporter activity

Organism: Bos taurus
Source: Gene Ontology annotations
Aspect: molecular function
Evidence codes: IEA electronic annotation

Enables the transfer of icosanoids from one side of a membrane to the other.

Genes annotated directly (1):
- ABCC3 (ATP binding cassette subfamily C member 3): enables, IEA

Further genes annotated to more specific terms (9):
SLC22A1, SLC22A11, SLC22A2, SLC22A6, SLC22A7, SLC22A8, SLCO2A1, SLCO3A1, SLCO4A1

Identifier: GO:0071714
Synonyms: eicosanoid transmembrane transporter activity
Parent terms: is a lipid transmembrane transporter activity
Child terms with annotated genes: prostaglandin transmembrane transporter activity (9)
